SLC9B2 (Homo sapiens): relations recorded in curated interaction databases

SLC9B2 interacts with PGRMC2 (IntAct/BioGRID) [PMID 32296183]; PRKN (BioGRID) [PMID 35256949]; UBA1 (IntAct) [PMID 25260751]; UBE2N (IntAct) [PMID 25260751]; UBE2V1 (IntAct) [PMID 25260751].